# erhbg

Organism: Homo sapiens
Source: Enrichr library Enrichr Users Contributed Lists 2020
Set type: gene lists contributed by users
Resource: https://maayanlab.cloud/Enrichr

Genes (55):
ACRBP, ANKRD33B, ANO6, ATL1, BEND2, BEST1, CA2, CABP5, CCDC43, CLDN5, CLEC2L, CRMP1, EGF, EGFL7, ESAM, F13A1, FAM81B, FANCG, FAXDC2, FEN1, FHL2, FRMD3, FSTL1, GMNN, GNAZ,
GNG11, GPR65, GRAP2, GRB14, ISG15, LRRC42, LTBP1, MEIS1, MLH3, MYL6B, PARD3, PDGFA, PDLIM1, PF4, PF4V1, PROSER2, PTCRA, RGS6, RTN2, SEC14L5, SPX, TMEM158, TMEM40, TRIM58, TSC22D1,
TTC7B, TUBB1, VWF, WASF3, WDFY1
